# MP:0008700 decreased interleukin-4 secretion

Organism: Mus musculus
Source: Enrichr library MGI Mammalian Phenotype 2017
Set type: genes associated with a phenotype

Genes (50):
Vav1, Tnfrsf9, Nfatc1, Rftn1, Vtcn1, Il4, Ebi3, Nfkb1, Vipr2, Mgat5, Rbpj, Mir21a, Gadd45b, Stat6, Il1rl1, Tnfsf4, Ccr4, Mir155, Tnfsf11, Rnf128, Nfatc2ip, Il6st, Il13ra2, Il1b, Nfatc2,
Nfil3, Rad50, Cxcl16, Rasal3, Ccr6, Il2rg, Ccrl2, Clec10a, Il4ra, Orai1, Chi3l1, B2m, Il21r, CCL13, Cadm1, Prkcq, Map4k3, Sash3, Batf, Il13, Icosl, Il17b, Col10a1, Maf, Cd1d1
